GO term: mitochondrial manganese ion transmembrane transport
Species: Mus musculus
Database: Gene Ontology annotations
Description: The process in which a manganese ion is transported across a mitochondrial membrane, into or out of the mitochondrion.
Identifier: GO:1990540
Parent terms: is a manganese ion transmembrane transport
Aspect: biological process
Evidence codes: IEA electronic annotation; ISO sequence orthology; ISS sequence or structural similarity

Genes annotated directly (1):
- Slc39a8 (solute carrier family 39 (metal ion transporter), member 8): involved in, ISS; IEA; ISO
